Kidney tubulopathy-dilated cardiomyopathy syndrome
Homo sapiens, Orphanet rare diseases and associated genes

A rare genetic disease characterized by the combination of (i) a salt-losing renal tubulopathy with hypomagnesemia and hypokalemic metabolic alkalosis and (ii) dilated cardiomyopathy.

Identifier: ORPHA:73224
Parent terms: is a Syndrome associated with dilated cardiomyopathy; is a Genetic renal tubular disease; is a Rare renal tubular disease

Associated genes (1):
- RRAGD (Ras related GTP binding D): disease-causing germline mutation(s), PMID:34607910
